Organism: Homo sapiens
Source: Harmonizome dataset HMDB Metabolites of Enzymes
Set type: metabolite
Association: protein-metabolite associations by manual literature curation
Measurement: association by literature curation

Genes (34):
- PNPLA4 (patatin like domain 4, phospholipase and triacylglycerol lipase)
- APOA4 (apolipoprotein A4)
- CETP (cholesteryl ester transfer protein)
- CPT1B (carnitine palmitoyltransferase 1B)
- LIPE (lipase E, hormone sensitive type)
- APOE (apolipoprotein E)
- PNLIPRP1 (pancreatic lipase related protein 1)
- MOGAT2 (monoacylglycerol O-acyltransferase 2)
- MOGAT1 (monoacylglycerol O-acyltransferase 1)
- SLC27A1 (solute carrier family 27 member 1)
- MTTP (microsomal triglyceride transfer protein)
- LIPA (lipase A, lysosomal acid type)
- APOA5 (apolipoprotein A5)
- CPT1A (carnitine palmitoyltransferase 1A)
- LIPG (lipase G, endothelial type)
- DGAT1 (diacylglycerol O-acyltransferase 1)
- CPT2 (carnitine palmitoyltransferase 2)
- APOC3 (apolipoprotein C3)
- LIPC (lipase C, hepatic type)
- PNLIP (pancreatic lipase)
- P4HB (prolyl 4-hydroxylase subunit beta)
- APOB (apolipoprotein B)
- LPL (lipoprotein lipase)
- CEL (carboxyl ester lipase)
- LIPF (lipase F, gastric type)
- APOA1 (apolipoprotein A1)
- MOGAT3 (monoacylglycerol O-acyltransferase 3)
- PLB1 (phospholipase B1)
- PNLIPRP2 (pancreatic lipase related protein 2 (gene/pseudogene))
- CES1 (carboxylesterase 1)
- CD36 (CD36 molecule (CD36 blood group))
- DGAT2 (diacylglycerol O-acyltransferase 2)
- PNPLA3 (patatin like domain 3, 1-acylglycerol-3-phosphate O-acyltransferase)
- MGLL (monoglyceride lipase)

Set: TG(22:1(13Z)/22:0/18:4(6Z,9Z,12Z,15Z))
Link: http://www.hmdb.ca/metabolites/HMDB51504
